# duodenum cancer

Organism: Mus musculus
Source: Alliance of Genome Resources disease annotations
Evidence codes: IEA electronic annotation

A small intestine cancer that is located in the beginning section of the small intestine.

Associated genes (1):
- Pole (polymerase (DNA directed), epsilon): implicated via orthology, IEA based on POL2 (Sce)

Further genes annotated to more specific terms (1):
- Men1 (multiple endocrine neoplasia 1)

Identifier: DOID:10021
Synonyms: cancer of duodenum; duodenal cancer
Parent terms: is a small intestine cancer; is a Duodenal Neoplasms
Child terms with annotated genes: duodenal gastrinoma (1)
